Gene set: MP_ABNORMAL_CONJUNCTIVA_MORPHOLOGY
Species: Mus musculus
Database: MSigDB 2026.2.Mm, Mammalian Phenotype Ontology
Description: any structural anomaly of the mucous membrane that lines the inner surface of the eyelids and the front of the eyeball
Exact source: MP:0001310

Members (12):
Awat2, Cd36, Chuk, Fas, Frem1, Muc5ac, Nfkbiz, Nrtn, Plg, Snai2, Spns2, Thbs1
